# S-shaped body morphogenesis

Organism: Gallus gallus
Source: Gene Ontology annotations
Aspect: biological process
Evidence codes: IEA electronic annotation; ISS sequence or structural similarity

The process in which the S-shaped body is generated and organized. The S-shaped body is the successor of the comma-shaped body that contributes to the morphogenesis of the nephron.

Genes annotated directly (2):
- LHX1 (LIM homeobox 1): involved in, IEA; ISS
- HES1 (hes family bHLH transcription factor 1): involved in, IEA

Further genes annotated to more specific terms (1):
- WT1 (Wilms tumor 1)

Identifier: GO:0072050
Parent terms: is a anatomical structure morphogenesis; part of nephron morphogenesis
Child terms with annotated genes: metanephric S-shaped body morphogenesis (2)
